BEN
Homo sapiens, Harmonizome dataset COSMIC Cell Line Gene Mutation Profiles

Human lung carcinoma; established from the supraclavicular tumor cells-containing lymph node of a 71-year-old man with poorly differentiated carcinoma of the lung. (BRENDA Tissue and Enzyme Source Ontology, BTO_0000253)

Set type: cell line
Association: gene-cell line associations by mutation of gene in cell line
Measurement: gene mutation by data aggregation

Genes (678):
TDO2, FMN2, PIK3CA, RPS6KB1, SIK1, PLXND1, RYR2, PARP2, TMEM132C, WDR55, PDZD2, ZNF354C, ATP4A, APEH, HTR3A, ULBP2, SETD2, FAT1, CHD6, ADGRV1, ZNF701, KCNT2, POTEM, EXO1, PDE4DIP,
CUBN, CD93, DUOXA1, OR51F2, HIPK1, ZSCAN5A, TRDN, EFHC1, BRDT, CTSV, BCCIP, TADA3, LMLN, MCM6, GASK1B, LILRA4, DRC4, ADAMTS4, GOT1L1, CDK5R1, OR10R2, IPO9, MYPN, BHLHE40, KNTC1,
ZBTB24, MYO3A, FDFT1, PRICKLE1, CCDC141, ST3GAL5, PDGFD, NNT, FBXO45, ADAMTSL2, CTSC, SIPA1L2, FAT2, ELOA2, LHX4, SLC23A1, TATDN3, NADK, CHSY1, ABCA10, S1PR4, CLEC12B, LTBP3, KYNU, MAGI2,
DNA2, BRCC3, ZCRB1, MRTFB, ZNF638, DISC1, NENF, FBXL4, SLC12A6, RYR1, ZC3HAV1, SLC18A2, FSCN1, MCM8, OBI1, SEC16A, RBM46, MYH2, PIF1, ASXL1, PLEKHG1, MTMR4, DAAM2, FRMPD4, REV3L,
FREM3, SULF2, CPT1C, FRMD3, CLPTM1L, AMER3, KIF2A, IRF4, STOX2, CD209, OR51E1, POLR1B, CNTRL, PSG3, XPC, CLOCK, HCN1, CSRP2, POLR2B, ARG1, ZSCAN1, NAA11, TAP1, IL18R1, SUN2,
DACT3, RAB3GAP2, NWD1, ZNF441, ZNF552, HYCC2, SYNE1, FAM20B, SEMA4D, COL27A1, MBTPS2, ARHGEF2, TECTB, FRMD7, SPINK5, ADAM32, ZNF729, AGRN, DCHS1, EID3, UBQLN3, THBS2, CAVIN2, CSF1, ANKMY1,
ZRSR2P1, SRC, LRRTM4, ISG20, SLC22A2, CLCA1, ANK2, NOTCH4, PRX, PCNT, MTMR12, MUC16, OR56A4, CTTNBP2, LRRIQ4, PGBD5, OR6B2, F13B, ZP3, HYDIN, COCH, ZNF268, RRM2B, CCDC80, PZP,
OR4K2, CACNA1H, FNDC4, TRPM2, VLDLR, ARHGEF1, RAI14, ZNF335, CSH2, SEPTIN6, SPAG5, ZFHX4, HTR2C, FOXL2, SULT1C4, POU2F3, PALS2, WNK1, SLC14A1, TRMT2A, IDI2, CPB2, TLN2, B4GALNT2, TRIM15,
HLA-C, IGSF22, TTYH1, THEMIS, USP47, IFT56, DCK, OR56A3, TEX9, UGGT1, CDC7, APOB, VSIG10, OR4A15, CATSPERD, ZNF518B, CREB5, TRAT1, MBD5, CACNA1B, RXFP1, ZNF558, EOGT, CD1C, CPSF1,
PWP1, CYP2S1, EML6, ZNF624, ZNF831, PKD1L2, MLLT6, NLRP5, TTN, CHST5, DDX12P, MAP3K20, SLC27A5, PARVA, STAP2, CFAP44, TRAPPC12, ADAM33, COL14A1, TENM4, GPR149, SPATA31B1P, CCDC191, RNF25, DQX1,
KNDC1, VKORC1, AKAP6, FLG, REG3G, PLCL2, SERPINA1, OR4X2, ABCF2, GPRASP2, CARMIL3, ALDH1A2, ZNF577, FMN1, HDGF, PPP2R1B, XPNPEP2, POTED, TAS2R1, COQ3, CCDC34, XPNPEP1, SEMA5A, POM121C, NAPB,
MIS18BP1, GJA5, TBX19, COQ8A, MAPKAP1, PCMTD1, ZNF274, ZNF841, GPATCH2, KRTAP5-6, VWF, MATCAP2, TMC3, CDH20, BIRC2, SLC44A2, XAB2, TRPC7, LHX9, IVL, GK, OR10J1, ANKS1A, RPS6KA6, OR4N4,
ZNF134, EDNRB, RAB11FIP5, RNF17, TRPM4, CENPU, KLK12, NLRP7, ZNF790, ABRAXAS2, KEAP1, SEC16B, CRMP1, ACKR1, AADACL3, SLC41A3, CLPB, FAP, RIF1, FAN1, PRDM1, NEB, NF2, ZNF724, PRR23C,
RIMBP2, ABCB6, HEPACAM2, ILF3, LPA, MECOM, DPF1, CSNK2A1, ZACN, CCN3, ABCC6, ZP4, OR11H6, NBEA, ZNF461, KCNMA1, MRS2, CCT3, HSD11B2, INKA2, AKT1, ARR3, EXOC6B, NUS1, TRIM22,
KCNH1, ZNF410, LRCH2, CDH22, NRXN3, ISG15, ZSCAN5DP, BRWD3, TP53, VPS13B, UBXN8, ZNF81, GLDN, CFAP45, SPTBN4, GOLGA7B, SASH1, CFAP53, PRDM2, SLC17A3, ROPN1L, KAT8, PCDH10, SF3B3, LRFN3,
ZNF407, ABCA7, SGK2, SEC24B, AEBP2, MYH13, OR2G6, ACACA, ABCG1, BTLA, LAMA1, REEP4, RGS3, PRDM9, RTKN2, TMPRSS15, CEP72, DGKZ, WDR45B, CEP192, RILPL1, BNC1, ZNF75A, LRP1B, KSR1,
TIMM8A, FTL, KIAA0825, TMEM132A, OR8B4, GDF5, LATS2, LUZP1, MTNR1B, EFEMP2, TSPYL4, PDE3B, TTC32, MAP3K13, SWT1, MYO7B, OR52E8, OR2M2, ITGA2B, LTBP4, SLC22A9, SLC4A8, MUC17, FSCN2, CCT7,
KCTD8, AHNAK, BRICD5, ASTN1, CD109, EPB41L4A, PHACTR1, SSTR5, GCKR, PIWIL1, ATP5F1C, SSH1, NKX2-5, CTDSP1, MUC4, ASAP2, FCRL5, CDKL1, BIRC6, ZNF208, MTUS1, OR2T2, WFDC8, PTPN1, PLCH1,
TUBA3E, FAM47A, NIPBL, FAM120C, CLP1, TRIM42, TRPS1, NFASC, SP140, ZNF521, MXRA5, MSL1, LYST, ZNF781, LRP4, AFG1L, FBXW10, ZDBF2, TUBGCP2, PDE3A, MATN3, NCOR1, TRPA1, PTBP1, XYLT1,
SIX6, NXPE4, NCAPG2, SLC35E4, ALDH1A1, WRN, SLC2A9, WDR49, SPTLC1, VWA3B, BPI, ITGA5, OSBPL11, TRIM5, MED13L, MAU2, OR4F6, OR52E6, USP34, HDLBP, PDE1C, COPA, JMJD1C, RBM38, PPFIA4,
LIPE, CNTN4, MED30, CDH18, TAF1C, ALDH16A1, SLC6A4, IGSF23, MCF2, SLC23A2, CPNE4, TMEM8B, PAPPA, TLR6, SCNN1B, NAT10, SLC29A3, RETSAT, LYPD6, CRNN, OR4K5, ZNF300, TMC1, KAT6A, S1PR1,
CYP4F3, PCDH11Y, VN1R1, ATAD2B, NUP210, APOBEC3A, RAG1, UBE2Q1, MBD3, ANK1, JAG1, INPP5D, UQCC1, RIMS1, EFCAB7, EFCAB8, OR4Q3, PLCXD3, DCLK3, CDH6, ZNF534, CEP295, CDYL2, HSPA1L, CYFIP1,
INTS4, IGF1, ITGAD, PTGS1, SPTA1, C6, RNF2, GALNT8, PXDNL, NEU4, PHRF1, DOCK10, OR10P1, PGC, NDOR1, UGT1A8, DPY19L3, SLC4A10, GRM1, MUC2, OR4A13P, DHX8, SAGE1, PARP15, FGB,
MYH3, CMTM1, FRG2B, APLF, MYO18B, FLYWCH1, CACNA1G, SLC28A3, ZSCAN2, BFSP1, VIL1, SLC27A2, IFITM2, RNF144A, INTS5, LMBR1L, HEPHL1, HS3ST3B1, NRXN1, GRIA4, F10, KRT8P11, SLC9A3, DNAH11, DCAF4L1,
GLI3, CASC3, ZNF507, OR10G7, USH2A, TIAL1, PLPPR4, EXOC7, INVS, SLC17A9, MARK4, GGCX, RCBTB2, CAPN2, SPARCL1, TRIM40, SDK1, OR9Q2, MCF2L, BCL9, TIMP1, ADAM21, CC2D2A, EREG, GNAT3,
KIDINS220, CD180, ZNF525, FERMT2, MEI1, TET2, SMAD4, KCNH7, TNC, ATM, INPP5J, CERS3, TENT4A, OR5B21, ATP7B, OR2L1P, DDHD2, ZXDB, EPG5, SSX1, GNE, ITIH5, IGSF3, CDH23, CLCN5,
WDR27, LRR1, TBX4, LAMA2, EML1, PHACTR4, DDX60L, KRT77, ZNF560, CLASP1, KIF4B, HAPLN3, KIR2DL4, OTOR, PCDH15, EPB41, LIMCH1, SLC15A3, CETP, CTDP1, GON4L, CFAP46, ZNF319, SLC22A12, STAB2,
ANAPC7, ZNF705G, CACNA1S
